Organism: Homo sapiens
Source: GenCC gene-disease validity submissions

Genes (1):
- MYBPC3 (myosin binding protein C3): definitive (autosomal dominant, Ambry Genetics); moderate (autosomal dominant, Ambry Genetics); limited (autosomal recessive, Ambry Genetics)

Disease: left ventricular noncompaction 10
Identifier: MONDO:0014163
